wide sternum
Mus musculus, Mouse Genome Informatics, Mammalian Phenotype annotations of single-gene genotypes

an increase in the width of the long flat bone of the chest that articulates with the clavicle and first seven rib pairs

Identifier: MP:0012279
Synonyms: broad breastbone; broad sternum; increased sternum width; wide breastbone
Parent terms: is a abnormal sternum morphology

Genes whose perturbation gives this phenotype (6):
- Chuk (conserved helix-loop-helix ubiquitous kinase): Chuk<tm1Ver>/Chuk<tm1Ver> PMID:10346820
- Dchs1 (dachsous cadherin related 1): Dchs1<tm1.2Irv>/Dchs1<tm1.2Irv> PMID:21303848
- Fat4 (FAT atypical cadherin 4): Fat4<tm1.1Hmc>/Fat4<tm1.1Hmc> PMID:21303848
- Fgfr3 (fibroblast growth factor receptor 3): Fgfr3<tm4.1Cxd>/Fgfr3<+> PMID:10861287
- Pdgfra (platelet derived growth factor receptor, alpha polypeptide): Pdgfra<tm12.1Sor>/Pdgfra<+> PMID:19217431
- sc (screwtail): sc/sc
